Set: MP_ABNORMAL_SMOOTH_MUSCLE_MORPHOLOGY
Species: Mus musculus
Database: MSigDB 2026.2.Mm, Mammalian Phenotype Ontology
Description: any structural anomaly of any of the unstriated muscle fibers of the internal organs, blood vessels, hair follicles, etc.
Exact source: MP:0000767

Members (118):
Abcc9 Acvrl1 Ada Adam19 Adora2a Agt Agtr2 Ahr Ankrd17 Ano1 Arid5b Asah1 Bach1 Bmal1 Bmp4 Cacnb3 Calcrl Cald1 Cavin1 Ccm2 Clmp Col19a1 Col3a1 Crk Cxcl12
Cxcr4 Cyp51 Des Dll4 Efemp2 Eln Eng Enpp1 Esr2 Fbn1 Fendrr Fn1 Foxf2 Foxm1 Gata3 Gli2 Gpr4 Gt(ROSA)26Sor Gulo Hhex Hoxc4 Hoxd12 Hoxd13 Htr2a Htr3a
Idua Igf2bp1 Igsf3 Ihh Inpp5d Itga7 Kl Klf2 Lmna Lmod1 Lox Lpar4 Ltbp1 Map3k7 Mapk7 Mgp Mir145a Mrtfb Myocd Nos1 Notch3 Notum Nppa Npr2 Nrp1
Ntf3 Nup35 Ocln Parva Pdc Pdgfb Pdx1 Pgr Plekha1 Plod1 Plxnd1 Prkcd Prkg1 Pros1 Ptprj Qprt Rad18 Ramp2 Rapgef1 Rbpms Ren1 Rock1 S1pr1 Serpind1 Sgcb
Sgpl1 Shc1 Shh Slc3a1 Smad5 Sox17 Stk11 Tbx1 Tgfbr1 Thbs1 Thsd4 Tiparp Tmem204 Tmsb4x Trp63 Vav2 Zfand5 Zfp950
